Organism: Homo sapiens
Source: miEAA, GO Annotations indirect mature

microRNAs (14):
hsa-miR-1228-3p hsa-miR-181a-5p hsa-miR-26b-5p hsa-miR-3065-5p hsa-miR-329-3p hsa-miR-362-3p hsa-miR-377-3p hsa-miR-3941 hsa-miR-4731-3p hsa-miR-4789-3p hsa-miR-4801 hsa-miR-603 hsa-miR-7159-5p hsa-miR-8485

microRNA set: ribosylnicotinate kinase activity (GO:0061769)
